# cervical cancer

Organism: Drosophila melanogaster
Source: Alliance of Genome Resources disease annotations
Evidence codes: IEA electronic annotation

A female reproductive organ cancer that is located in the cervix.

Associated genes (44):
- ND-13A (NADH dehydrogenase (ubiquinone) 13 kDa A subunit): implicated via orthology, IEA based on NDUFS6 (Hsa)
- GstT4 (Glutathione S transferase T4): implicated via orthology, IEA based on GSTT1 (Hsa)
- Fak (Focal adhesion kinase): marker via orthology, IEA based on PTK2 (Hsa)
- nst (nesthocker): marker via orthology, IEA based on PGM3 (Hsa)
- Dcp-1 (Death caspase-1): marker via orthology, IEA based on CASP3 (Hsa)
- Egfr (Epidermal growth factor receptor): marker via orthology, IEA based on ERBB4 (Hsa)
- Spx (Spliceosomal protein on the X): marker via orthology, IEA based on SF3B4 (Hsa) | implicated via orthology, IEA based on SF3B4 (Hsa)
- InR (Insulin-like receptor): implicated, CEA (P{UAS-hUBE3A.R}unspecified|P{UAS-InR.DN.U}unspecified|P{UAS-) PMID:27537218; CEA (P{UAS-hUBE3A.R}unspecified|P{UAS-InR.U}unspecified|P{UAS-HPV) PMID:27537218
- Hsc70-1 (Heat shock protein 70 cognate 1): marker via orthology, IEA based on HSPA8 (Hsa)
- stg (string): implicated via orthology, IEA based on CDC25A (Hsa) | marker via orthology, IEA based on CDC25C (Hsa)
- park (parkin): marker via orthology, IEA based on PRKN (Hsa)
- Drice (Death related ICE-like caspase): marker via orthology, IEA based on CASP3 (Hsa)
- Hasp (Hig-anchoring scaffold protein): marker via orthology, IEA based on CD55 (Hsa)
- Bsg (Basigin): marker via orthology, IEA based on BSG (Hsa)
- csw (corkscrew): marker via orthology, IEA based on PTPN11 (Hsa), PTPN6 (Hsa)
- zfh2 (Zn finger homeodomain 2): marker via orthology, IEA based on ZFHX3 (Hsa)
- twe (twine): implicated via orthology, IEA based on CDC25A (Hsa)
- Sos (Son of sevenless): marker via orthology, IEA based on SOS1 (Hsa)
- Hsc70-4 (Heat shock protein 70 cognate 4): marker via orthology, IEA based on HSPA8 (Hsa)
- Diap1 (Death-associated inhibitor of apoptosis 1): marker via orthology, IEA based on BIRC2 (Hsa)
- N (Notch): implicated, CEA (P{UAS-hUBE3A.R}unspecified|P{UAS-HPV18E6.MYC}unspecified|P{U) PMID:27537218
- Med (Medea): marker via orthology, IEA based on SMAD4 (Hsa)
- p53 (p53): implicated via orthology, IEA based on TP73 (Hsa)
- Diap2 (Death-associated inhibitor of apoptosis 2): marker via orthology, IEA based on BIRC2 (Hsa)
- GstT1 (Glutathione S transferase T1): implicated via orthology, IEA based on GSTT1 (Hsa)
- Timp (Tissue inhibitor of metalloproteases): marker via orthology, IEA based on TIMP4 (Hsa)
- CG42458 (uncharacterized protein): marker via orthology, IEA based on HNRNPC (Hsa)
- Cdk1 (Cyclin-dependent kinase 1): implicated via orthology, IEA based on CDK1 (Hsa)
- GstT3 (Glutathione S transferase T3): implicated via orthology, IEA based on GSTT1 (Hsa)
- CG7560 (uncharacterized protein): implicated via orthology, IEA based on MTHFR (Hsa)
- Ras85D (Ras oncogene at 85D): implicated, CEA (P{UAS-hUBE3A.R}unspecified|P{UAS-Ras85D.V12.U}unspecified|P{) PMID:27537218; CEA (P{UAS-Ras85D.V12.U}unspecified) PMID:27537218 | marker via orthology, IEA based on NRAS (Hsa)
- CG32536 (uncharacterized protein): marker via orthology, IEA based on EBAG9 (Hsa)
- Kdm3 (Lysine demethylase 3): implicated via orthology, IEA based on KDM3A (Hsa)
- fw (furrowed): marker via orthology, IEA based on CD55 (Hsa)
- GstT2 (Glutathione S transferase T2): implicated via orthology, IEA based on GSTT1 (Hsa)
- Ube3a (Ubiquitin protein ligase E3A): implicated via orthology, IEA based on UBE3A (Hsa)
- Smox (Smad on X): implicated via orthology, IEA based on SMAD2 (Hsa)
- XRCC1 (XRCC1): implicated via orthology, IEA based on XRCC1 (Hsa)
- MED4 (Mediator complex subunit 4): marker via orthology, IEA based on MED4 (Hsa)
- CycB (Cyclin B): marker via orthology, IEA based on CCNB1 (Hsa)
- lic (licorne): implicated via orthology, IEA based on MAP2K3 (Hsa), MAP2K6 (Hsa)
- Rrp1 (Recombination repair protein 1): marker via orthology, IEA based on APEX1 (Hsa)
- trx (trithorax): implicated via orthology, IEA based on KMT2A (Hsa)
- Decay (Death executioner caspase related to Apopain/Yama): marker via orthology, IEA based on CASP3 (Hsa)

Further genes annotated to more specific terms (18):
- btl (breathless)
- SPARC (Secreted protein, acidic, cysteine-rich)
- TSG101 (Tumor susceptibility gene 101)
- CG31343 (uncharacterized protein)
- CG5849 (uncharacterized protein)
- BI-1 (Bax Inhibitor-1)
- Tsp96F (Tetraspanin 96F)
- bnl (branchless)
- kay (kayak)
- CycD (Cyclin D)
- FoxP (Forkhead box P)
- Tsp66E (Tetraspanin 66E)
- agt (O-6-alkylguanine-DNA alkyltransferase)
- Pvr (PDGF- and VEGF-receptor related)
- Lkb1 (Lkb1 kinase)
- CG31704 (uncharacterized protein)
- htl (heartless)
- CG4467 (uncharacterized protein)

Identifier: DOID:4362
Synonyms: cancer of cervix; cancer of the cervix; cancer of the uterine cervix; cervix cancer; cervix cancers; cervix uteri cancer
Parent terms: is a uterine cancer; is a Uterine Cervical Neoplasms
Child terms with annotated genes: cervix carcinoma (29)
